Organism: Bos taurus
Source: Gene Ontology annotations
Aspect: molecular function
Evidence codes: IEA electronic annotation

Genes annotated directly (1):
- AADAC (arylacetamide deacetylase (esterase)): enables, IEA

GO term: arylalkyl acylamidase activity
Catalysis of the reaction: H2O + N-acetylarylalkylamine = acetate + arylalkylamine.
Identifier: GO:0047416
Parent terms: is a hydrolase activity, acting on carbon-nitrogen (but not peptide) bonds, in linear amides
